Organism: Homo sapiens
Source: Enrichr library Rummagene signatures
Set type: gene sets mined from supplementary tables of open-access papers
Resource: https://rummagene.com/

Labelled up (138):
- MCM6 (minichromosome maintenance complex component 6)
- CCNA2 (cyclin A2)
- PENK (proenkephalin)
- TGM3 (transglutaminase 3)
- HBEGF (heparin binding EGF like growth factor)
- SLC9A3 (solute carrier family 9 member A3)
- CYP1A1 (cytochrome P450 family 1 subfamily A member 1)
- BMP4 (bone morphogenetic protein 4)
- POLD1 (DNA polymerase delta 1, catalytic subunit)
- LAMC2 (laminin subunit gamma 2)
- GPX2 (glutathione peroxidase 2)
- TIMP1 (TIMP metallopeptidase inhibitor 1)
- GAL (galanin and GMAP prepropeptide)
- ANGPTL4 (angiopoietin like 4)
- SERPINF2 (serpin family F member 2)
- UHRF1 (ubiquitin like with PHD and ring finger domains 1)
- ASNS (asparagine synthetase (glutamine-hydrolyzing))
- NT5E (5'-nucleotidase ecto)
- BCKDHA (branched chain keto acid dehydrogenase E1 subunit alpha)
- PDGFC (platelet derived growth factor C)
- NQO2 (N-ribosyldihydronicotinamide:quinone dehydrogenase 2)
- DES (desmin)
- AKR7A2 (aldo-keto reductase family 7 member A2)
- PLAUR (plasminogen activator, urokinase receptor)
- CBS (cystathionine beta-synthase)
- CCL20 (C-C motif chemokine ligand 20)
- PINK1 (PTEN induced kinase 1)
- CRYZ (crystallin zeta)
- LRP2 (LDL receptor related protein 2)
- PDK4 (pyruvate dehydrogenase kinase 4)
- MSR1 (macrophage scavenger receptor 1)
- NQO1 (NAD(P)H quinone dehydrogenase 1)
- PANK1 (pantothenate kinase 1)
- GCM1 (GCM transcription factor 1)
- TFF3 (trefoil factor 3)
- CLCA2 (chloride channel accessory 2)
- GC (GC vitamin D binding protein)
- OAT (ornithine aminotransferase)
- AR (androgen receptor)
- IGF1 (insulin like growth factor 1)
- FMO1 (flavin containing dimethylaniline monoxygenase 1)
- TGM1 (transglutaminase 1)
- CCNE1 (cyclin E1)
- PLK4 (polo like kinase 4)
- COL7A1 (collagen type VII alpha 1 chain)
- MCM2 (minichromosome maintenance complex component 2)
- MCM5 (minichromosome maintenance complex component 5)
- FOSL1 (FOS like 1, AP-1 transcription factor subunit)
- MME (membrane metalloendopeptidase)
- A2M (alpha-2-macroglobulin)
- ANPEP (alanyl aminopeptidase, membrane)
- CLDN1 (claudin 1)
- PRG4 (proteoglycan 4)
- GDF15 (growth differentiation factor 15)
- E2F1 (E2F transcription factor 1)
- CDC45 (cell division cycle 45)
- CLU (clusterin)
- CHEK1 (checkpoint kinase 1)
- GCLC (glutamate-cysteine ligase catalytic subunit)
- H2AC21 (H2A clustered histone 21)
- CDKN1A (cyclin dependent kinase inhibitor 1A)
- ESR1 (estrogen receptor 1)
- HSPB1 (heat shock protein family B (small) member 1)
- CLTRN (collectrin, amino acid transport regulator)
- ABCC8 (ATP binding cassette subfamily C member 8)
- IGFBP1 (insulin like growth factor binding protein 1)
- GRPR (gastrin releasing peptide receptor)
- MAP3K6 (mitogen-activated protein kinase kinase kinase 6)
- CSF2RB (colony stimulating factor 2 receptor subunit beta)
- SOCS3 (suppressor of cytokine signaling 3)
- DDC (dopa decarboxylase)
- ID4 (inhibitor of DNA binding 4)
- LGALS3 (galectin 3)
- FBLIM1 (filamin binding LIM protein 1)
- NPM1 (nucleophosmin 1)
- IMPDH2 (inosine monophosphate dehydrogenase 2)
- FGL2 (fibrinogen like 2)
- PCNA (proliferating cell nuclear antigen)
- POLE2 (DNA polymerase epsilon 2, accessory subunit)
- SLC22A2 (solute carrier family 22 member 2)
- AKR7A3 (aldo-keto reductase family 7 member A3)
- CYP11A1 (cytochrome P450 family 11 subfamily A member 1)
- BRCA1 (BRCA1 DNA repair associated)
- DBP (D-box binding PAR bZIP transcription factor)
- POLA2 (DNA polymerase alpha 2, accessory subunit)
- MYBL2 (MYB proto-oncogene like 2)
- RAD51 (RAD51 recombinase)
- CKS1B (CDC28 protein kinase regulatory subunit 1B)
- HNF4A (hepatocyte nuclear factor 4 alpha)
- RGN (regucalcin)
- TGFBI (transforming growth factor beta induced)
- COL6A2 (collagen type VI alpha 2 chain)
- SLC39A8 (solute carrier family 39 member 8)
- UPP1 (uridine phosphorylase 1)
- NPY (neuropeptide Y)
- GATM (glycine amidinotransferase)
- SRM (spermidine synthase)
- COL6A1 (collagen type VI alpha 1 chain)
- GCGR (glucagon receptor)
- ISG20 (interferon stimulated exonuclease gene 20)
- B4GALT5 (beta-1,4-galactosyltransferase 5)
- CP (ceruloplasmin)
- HSD17B1 (hydroxysteroid 17-beta dehydrogenase 1)
- GPRC5A (G protein-coupled receptor class C group 5 member A)
- FGB (fibrinogen beta chain)
- PAH (phenylalanine hydroxylase)
- POLD2 (DNA polymerase delta 2, accessory subunit)
- CXCL12 (C-X-C motif chemokine ligand 12)
- IGFBP5 (insulin like growth factor binding protein 5)
- SLC22A8 (solute carrier family 22 member 8)
- FCER2 (Fc epsilon receptor II)
- AGT (angiotensinogen)
- S100A10 (S100 calcium binding protein A10)
- MYBL1 (MYB proto-oncogene like 1)
- HMOX1 (heme oxygenase 1)
- NPPC (natriuretic peptide C)
- EXO1 (exonuclease 1)
- S100A6 (S100 calcium binding protein A6)
- EHHADH (enoyl-CoA hydratase and 3-hydroxyacyl CoA dehydrogenase)
- PRLR (prolactin receptor)
- COL4A1 (collagen type IV alpha 1 chain)
- CD44 (CD44 molecule (IN blood group))
- MRC1 (mannose receptor C-type 1)
- GSTM2 (glutathione S-transferase mu 2)
- LOX (lysyl oxidase)
- ACADSB (acyl-CoA dehydrogenase short/branched chain)
- AKR7L (aldo-keto reductase family 7 like (gene/pseudogene))
- ACMSD (aminocarboxymuconate semialdehyde decarboxylase)
- MCM3 (minichromosome maintenance complex component 3)
- GAMT (guanidinoacetate N-methyltransferase)
- CDC6 (cell division cycle 6)
- VIM (vimentin)
- C1QTNF3 (C1q and TNF related 3)
- GADD45B (growth arrest and DNA damage inducible beta)
- PROC (protein C, inactivator of coagulation factors Va and VIIIa)
- TTC9 (tetratricopeptide repeat domain 9)
- TNFRSF11B (TNF receptor superfamily member 11b)
- RANBP1 (RAN binding protein 1)

Set: PMC4430309-pone.0126622.s006.xlsx-TF-Dex-24H-UP Genes
Study: PMC4430309
